Rho guanyl-nucleotide exchange factor activity (GO:0005089)
Danio rerio, FishEnrichr library GO Molecular Function 2018

Set type: genes annotated to a Gene Ontology molecular function

Genes (14):
- arhgef10 (Rho guanine nucleotide exchange factor 10)
- arhgef10la (Rho guanine nucleotide exchange factor 10 like a)
- arhgef10lb (Rho guanine nucleotide exchange factor 10 like b)
- arhgef37 (Rho guanine nucleotide exchange factor 37)
- arhgef38 (Rho guanine nucleotide exchange factor 38)
- dnmbp (dynamin binding protein)
- eps8a (EGFR pathway substrate 8, signaling adaptor a)
- eps8l1b (EPS8 signaling adaptor L1b)
- eps8l3a (EPS8 signaling adaptor L3a)
- eps8l3b (EPS8 signaling adaptor L3b)
- prex1 (phosphatidylinositol-3,4,5-trisphosphate-dependent Rac exchange factor 1)
- prex2 (phosphatidylinositol-3,4,5-trisphosphate-dependent Rac exchange factor 2)
- quob (quattro b)
- si:ch211-248g20
